# MP_ABNORMAL_URETERIC_BUD_TIP_MORPHOLOGY

Organism: Mus musculus
Source: MSigDB 2026.2.Mm, Mammalian Phenotype Ontology

any structural anomaly of the terminal ends of the ureteric tree; the ureteric tip cells are proliferating immature cells located at the branching points that induce the adjacent cap mesenchyme to undergo nephrogenesis

Members (6):
Wnt11, Emx2, Spry1, Plxnb2, Greb1l, Tcf21

Exact source: MP:0011760
